GO term: pigmentation
Species: Danio rerio
Database: Gene Ontology annotations
Description: The accumulation of pigment in an organism, tissue or cell, either by increased deposition or by increased number of cells.
Identifier: GO:0043473
Parent terms: is a biological_process
Child terms with annotated genes: cellular pigmentation (37); pigment metabolic process involved in pigmentation (2); pigment accumulation (3); developmental pigmentation (52)
Aspect: biological process
Evidence codes: IBA biological aspect of ancestor; IGI genetic interaction; IMP mutant phenotype

Genes annotated directly (21):
- oca2 (oculocutaneous albinism II): acts upstream of or within, IMP PMID:26744415
- mlpha (melanophilin a): involved in, IBA
- mlphb (melanophilin b): involved in, IBA
- atoh7 (atonal bHLH transcription factor 7): acts upstream of or within, IMP PMID:9007256
- med23 (mediator complex subunit 23): acts upstream of or within, IMP PMID:28834744
- chd7 (chromodomain helicase DNA binding protein 7): acts upstream of or within, IMP PMID:27418670
- atp6v1h (ATPase H+ transporting V1 subunit H): acts upstream of or within, IMP PMID:23205854
- kcnj13 (potassium inwardly rectifying channel subfamily J member 13): acts upstream of or within, IMP PMID:17121467; IMP PMID:24734316; IMP PMID:28835471
- hsd3b1 (hydroxy-delta-5-steroid dehydrogenase, 3 beta- and steroid delta-isomerase 1): acts upstream of or within, IMP PMID:25974401
- tyr (tyrosinase): acts upstream of or within, IMP PMID:27802373; IMP PMID:33602923; IMP PMID:9007256 | involved in, IBA
- paics (phosphoribosylaminoimidazole carboxylase, phosphoribosylaminoimidazole succinocarboxamide synthetase): acts upstream of or within, IMP PMID:19570845
- eif3ea (eukaryotic translation initiation factor 3, subunit E, a): acts upstream of or within, IMP
- tspan36 (tetraspanin 36): acts upstream of or within, IMP PMID:24734316
- csf1ra (colony stimulating factor 1 receptor, a): acts upstream of or within, IMP PMID:25214630; IMP PMID:9007256
- hps5 (HPS5 biogenesis of lysosomal organelles complex 2 subunit 2): acts upstream of or within, IMP PMID:23893484
- ltk (leukocyte receptor tyrosine kinase): acts upstream of or within, IMP PMID:9007256
- tyrp1a (tyrosinase-related protein 1a): acts upstream of or within, IGI with ZFIN:ZDB-MRPHLNO-091217-5, ZFIN:ZDB-MRPHLNO-091218-1 PMID:19659755; IGI with ZFIN:ZDB-MRPHLNO-091218-3, ZFIN:ZDB-MRPHLNO-091218-5 PMID:19659755
- tfap2a (transcription factor AP-2 alpha): acts upstream of or within, IGI with mitfa PMID:28249010; IMP PMID:28249010
- kita (KIT proto-oncogene, receptor tyrosine kinase a): acts upstream of or within, IMP PMID:9007256
- ocrl (OCRL inositol polyphosphate-5-phosphatase): acts upstream of or within, IMP PMID:22228094
- asip1 (agouti signaling protein 1): acts upstream of or within, IMP PMID:30837630

Further genes annotated to more specific terms (71):
- adcy3a (adenylate cyclase 3a)
- adcy5 (adenylate cyclase 5)
- alkal1 (ALK and LTK ligand 1)
- alkal2a (ALK and LTK ligand 2a)
- alkal2b (ALK and LTK ligand 2b)
- alx4a (ALX homeobox 4a)
- arl6 (ARF like GTPase 6)
- atp6ap1b (ATPase H+ transporting accessory protein 1b)
- atp6v0b (ATPase H+ transporting V0 subunit b)
- atp6v0d1 (ATPase H+ transporting V0 subunit d1)
- bbip1 (BBSome interacting protein 1)
- bbs2 (Bardet-Biedl syndrome 2)
- bbs4 (Bardet-Biedl syndrome 4)
- bbs5 (Bardet-Biedl syndrome 5)
- bloc1s6 (biogenesis of lysosomal organelles complex 1 subunit 6)
- bnc2 (basonuclin zinc finger protein 2)
- cdh2 (cadherin 2, type 1, N-cadherin (neuronal))
- cep131 (centrosomal protein 131)
- cfap418 (cilia and flagella associated protein 418)
- dennd5a (DENN domain containing 5A)
- ece2b (endothelin converting enzyme 2b)
- edn3b (endothelin 3b)
- ednrab (endothelin receptor type Ab)
- ednrba (endothelin receptor type Ba)
- erbb3b (erb-b2 receptor tyrosine kinase 3b)
- foxd3 (forkhead box D3)
- gfpt1 (glutamine--fructose-6-phosphate transaminase 1)
- gpr143 (G protein-coupled receptor 143)
- hdac1 (histone deacetylase 1)
- hps1 (HPS1 biogenesis of lysosomal organelles complex 3 subunit 1)
- ift122 (intraflagellar transport 122 homolog (Chlamydomonas))
- impdh1a (inosine monophosphate dehydrogenase 1a)
- inpp5b (inositol polyphosphate-5-phosphatase B)
- inpp5e (inositol polyphosphate-5-phosphatase E)
- ippk (inositol-pentakisphosphate 2-kinase)
- leo1 (LEO1 component of Paf1/RNA polymerase II complex)
- mchr2b (melanin concentrating hormone receptor 2b)
- med12 (mediator complex subunit 12)
- meox1 (mesenchyme homeobox 1)
- mfsd12a (major facilitator superfamily domain containing 12a)
- mib1 (MIB E3 ubiquitin protein ligase 1)
- mkks (MKKS centrosomal shuttling protein)
- mpv17 (mitochondrial inner membrane protein MPV17)
- nrarpa (NOTCH regulated ankyrin repeat protein a)
- nsfa (N-ethylmaleimide-sensitive factor a)
- nsfb (N-ethylmaleimide-sensitive factor b)
- ovol1a (ovo-like zinc finger 1a)
- pax7a (paired box 7a)
- pikfyve (phosphoinositide kinase, FYVE finger containing)
- pmela (premelanosome protein a)
- pomcb (proopiomelanocortin b)
- prickle2b (prickle homolog 2b)
- psen1 (presenilin 1)
- psen2 (presenilin 2)
- psenen (presenilin enhancer, gamma-secretase subunit)
- rab11a (RAB11a, member RAS oncogene family)
- rab3ip (RAB3A interacting protein (rabin3))
- ric8b (RIC8 guanine nucleotide exchange factor B)
- rnf41 (ring finger protein 41)
- sf3b1 (splicing factor 3b, subunit 1)
- smarce1 (SWI/SNF related BAF chromatin remodeling complex subunit E1)
- smtlb (somatolactin beta)
- tapt1a (transmembrane anterior posterior transformation 1a)
- tapt1b (transmembrane anterior posterior transformation 1b)
- tfap2e (transcription factor AP-2 epsilon)
- trim33 (tripartite motif containing 33)
- ttc8 (tetratricopeptide repeat domain 8)
- uvrag (UV radiation resistance associated gene)
- vps18 (VPS18 core subunit of CORVET and HOPS complexes)
- vps39 (VPS39 subunit of HOPS complex)
- zgc:91968 (zgc:91968)
